microRNA set: Ammecr1l
Species: Mus musculus
Database: miEAA, miRTarBase mature

microRNAs (4):
- mmu-miR-686
- mmu-miR-450b-5p
- mmu-miR-33-5p
- mmu-miR-129-5p
